phenylalanine transport
Drosophila melanogaster, Gene Ontology annotations

The directed movement of phenylalanine, 2-amino-3-phenylpropanoic acid, into, out of or within a cell, or between cells, by means of some agent such as a transporter or pore.

Identifier: GO:0015823
Parent terms: is a carboxylic acid transport; is a nitrogen compound transport
Aspect: biological process
Evidence codes: IBA biological aspect of ancestor

Genes annotated directly (1):
- CD98hc (CD98 heavy chain): involved in, IBA
